Gene list: endoribonuclease activity (GO:0004521)
Species: Caenorhabditis elegans
Database: WormEnrichr library GO Molecular Function GeneRIF Predicted zscore
Set type: genes predicted for the term from their co-expression with genes already linked to it

Genes (200):
ama-1, ani-1, apc-1, apc-17, apr-1, arid-1, aspm-1, athp-1, athp-2, atm-1, attf-3, B0511.12, bltp-2, brf-1, btf-1, C09D4.4, C32D5.10, C50F2.2, cand-1, ced-3, cip-2A, citk-2, cku-70, clk-2, cmtr-1,
cnk-1, cpsf-1, crml-1, D1044.6, dgk-4, dna-2, dock-11, dog-1, dpy-28, drp-1, duo-1, duo-3, ecps-1, emb-5, F26F2.7, F26G1.1, F31F6.3, F33E11.3, F41H10.3, F54B3.1, F56C9.10, gei-6, gex-3, gld-4, glp-1,
gon-4, gsox-1, hcp-1, hecd-1, hex-3, him-1, hira-1, hmp-2, hrde-1, hrpu-1, hsr-9, icp-1, ifet-1, imb-2, imb-3, inpp-4B, ints-1, ints-2, isw-1, K05C4.4, K12D12.5, kin-4, klp-19, lat-1, lem-4,
let-363, let-711, let-765, lex-1, lin-13, lin-36, lin-49, lin-5, M04F3.5, M106.2, maco-1, magu-1, mask-1, mat-1, mcd-1, mcm-2, mdt-17, mel-28, mep-1, met-2, mip-2, mrck-1, mre-11, msh-6, mtm-3,
nefr-1, nfi-1, nmy-2, nos-1, nos-3, npp-10, npp-14, npp-21, npp-3, npp-6, npp-7, npp-8, npp-9, par-3, par-4, phf-10, picd-1, pis-1, plk-1, pold-1, pole-1, ppm-1.D, pqe-1, pqn-20, pqn-59,
pqn-87, prp-8, rbm-26, rcor-1, rga-4, rgr-1, rict-1, rod-1, rrf-3, rsa-2, sas-1, scc-1, scc-2, scc-3, sep-1, set-16, set-9, sftb-1, sin-3, sinh-1, smc-3, smc-4, smc-6, smgl-2, smk-1,
snf-6, snpc-4, snrp-200, sop-3, spr-5, spt-5, srgp-1, ssl-1, sumv-1, sur-2, T16G12.6, T19B4.5, T24B8.7, taf-1, taf-6.2, tam-1, tbcd-1, tbck-1, tim-1, tlk-1, tmem-131, top-2, tra-2, trr-1, tsct-2,
ubq-1, ubr-5, ulp-2, unc-40, unc-71, vab-1, vps-15, W04A8.6, wnk-1, wve-1, xpo-1, Y119C1A.1, Y35H6.3, Y48G1C.8, Y50D7A.8, Y53F4B.9, Y56A3A.16, Y57A10A.31, Y77E11A.7, Y79H2A.3, ythc-2, zfr-1, ZK688.5, ztf-20, zyg-9
